negative regulation of interleukin-2 production (GO:0032703)
Mus musculus, miEAA, GO Annotations indirect mature

microRNAs (57):
mmu-miR-10a-5p, mmu-miR-10b-5p, mmu-miR-1192, mmu-miR-1195, mmu-miR-1199-5p, mmu-miR-136-5p, mmu-miR-149-5p, mmu-miR-1894-5p, mmu-miR-1912-3p, mmu-miR-1946a, mmu-miR-1964-5p, mmu-miR-199a-5p, mmu-miR-210-3p, mmu-miR-223-3p, mmu-miR-23a-3p, mmu-miR-290a-5p, mmu-miR-292a-5p, mmu-miR-298-5p, mmu-miR-29a-3p, mmu-miR-29b-3p, mmu-miR-301b-3p, mmu-miR-3071-5p, mmu-miR-3074-2-3p, mmu-miR-3087-3p, mmu-miR-3089-5p,
mmu-miR-30e-5p, mmu-miR-3110-5p, mmu-miR-339-5p, mmu-miR-340-5p, mmu-miR-425-5p, mmu-miR-466d-5p, mmu-miR-466h-5p, mmu-miR-466i-5p, mmu-miR-466j, mmu-miR-466k, mmu-miR-466l-3p, mmu-miR-466l-5p, mmu-miR-466m-5p, mmu-miR-466n-5p, mmu-miR-466q, mmu-miR-495-3p, mmu-miR-5125, mmu-miR-5129-5p, mmu-miR-546, mmu-miR-665-3p, mmu-miR-669f-3p, mmu-miR-669m-5p, mmu-miR-690, mmu-miR-705, mmu-miR-706,
mmu-miR-709, mmu-miR-758-3p, mmu-miR-7a-5p, mmu-miR-7b-5p, mmu-miR-804, mmu-miR-873a-5p, mmu-miR-9-5p
